# craniosynostosis

Organism: Xenopus laevis
Source: Alliance of Genome Resources disease annotations
Evidence codes: IEA electronic annotation

A synostosis that results in premature fusion located in skull.

Associated genes (18):
- msx2.L (msh homeobox 2 L homeolog): implicated via orthology, IEA based on MSX2 (Hsa)
- fgfr2.S (fibroblast growth factor receptor 2 S homeolog): implicated via orthology, IEA based on FGFR2 (Hsa)
- nog.S (noggin S homeolog): implicated via orthology, IEA based on NOG (Hsa)
- frem1l.L (FRAS1 related extracellular matrix 1 like L homeolog): implicated via orthology, IEA based on FREM1 (Hsa)
- alx4.S (ALX homeobox 4 S homeolog): implicated via orthology, IEA based on ALX4 (Hsa)
- flna.L (filamin A L homeolog): implicated via orthology, IEA based on FLNA (Hsa)
- fgfr3.L (fibroblast growth factor receptor 3 (achondroplasia, thanatophoric dwarfism) L homeolog): implicated via orthology, IEA based on FGFR3 (Hsa)
- bbs9.L (Bardet-Biedl syndrome 9 L homeolog): implicated via orthology, IEA based on BBS9 (Hsa)
- ppp3ca.S (protein phosphatase 3, catalytic subunit, alpha isozyme S homeolog): implicated via orthology, IEA based on PPP3CA (Hsa)
- flna.S (filamin A S homeolog): implicated via orthology, IEA based on FLNA (Hsa)
- msx2.S (msh homeobox 2 S homeolog): implicated via orthology, IEA based on MSX2 (Hsa)
- alx4.L (ALX homeobox 4 L homeolog): implicated via orthology, IEA based on ALX4 (Hsa)
- ppp3ca.L (protein phosphatase 3, catalytic subunit, alpha isozyme L homeolog): implicated via orthology, IEA based on PPP3CA (Hsa)
- il11ra.L (interleukin 11 receptor subunit alpha L homeolog): implicated via orthology, IEA based on IL11RA (Hsa)
- frem1.L (FRAS1 related extracellular matrix 1 L homeolog): implicated via orthology, IEA based on FREM1 (Hsa)
- fgfr3.S (fibroblast growth factor receptor 3 (achondroplasia, thanatophoric dwarfism) S homeolog): implicated via orthology, IEA based on FGFR3 (Hsa)
- nog.L (noggin L homeolog): implicated via orthology, IEA based on NOG (Hsa)
- fgfr2.L (fibroblast growth factor receptor 2 L homeolog): implicated via orthology, IEA based on FGFR2 (Hsa)

Further genes annotated to more specific terms (68):
- cilk1.L (ciliogenesis associated kinase 1 L homeolog)
- dhodh.L (dihydroorotate dehydrogenase (quinone) L homeolog)
- dhrs3.L (dehydrogenase/reductase (SDR family) member 3 L homeolog)
- dhrs3.S (dehydrogenase/reductase (SDR family) member 3 S homeolog)
- ednra.L (endothelin receptor type A L homeolog)
- ednra.S (endothelin receptor type A S homeolog)
- eftud2.L (elongation factor Tu GTP binding domain containing 2 L homeolog)
- eftud2.S (elongation factor Tu GTP binding domain containing 2 S homeolog)
- erf.L (ETS2 repressor factor L homeolog)
- erf.S (ETS2 repressor factor S homeolog)
- fgfr1.L (fibroblast growth factor receptor 1 L homeolog)
- fgfr1.S (fibroblast growth factor receptor 1 S homeolog)
- gja1.L (gap junction protein alpha 1 L homeolog)
- gja1.S (gap junction protein alpha 1 S homeolog)
- gli3.L (GLI family zinc finger 3 L homeolog)
- gli3.S (GLI family zinc finger 3 S homeolog)
- ift122.L (intraflagellar transport 122 L homeolog)
- ift122p.S
- ift140.L (intraflagellar transport 140 L homeolog)
- ift43.L (intraflagellar transport 43 L homeolog)
- masp1.L (MBL associated serine protease 1 L homeolog)
- masp1.S (MBL associated serine protease 1 S homeolog)
- megf8.L (multiple EGF-like-domains 8 L homeolog)
- megf8.S (multiple EGF-like-domains 8 S homeolog)
- myh3.L (myosin, heavy chain 3, skeletal muscle, embryonic L homeolog)
- myh3.S (myosin, heavy chain 3, skeletal muscle, embryonic S homeolog)
- p4hb.L (prolyl 4-hydroxylase subunit beta L homeolog)
- p4hb.S (prolyl 4-hydroxylase subunit beta S homeolog)
- polr1a.L (polymerase (RNA) I polypeptide A L homeolog)
- polr1b.L (polymerase (RNA) I polypeptide B L homeolog)
- polr1c.L (RNA polymerase I and III subunit C L homeolog)
- polr1d.2.L (RNA polymerase I and III subunit D, gene 2 L homeolog)
- por.L (P450 (cytochrome) oxidoreductase L homeolog)
- por.S (P450 (cytochrome) oxidoreductase S homeolog)
- rab23.S (RAB23, member RAS oncogene family S homeolog)
- rps23.L (ribosomal protein S23 L homeolog)
- rps23.S (ribosomal protein S23 S homeolog)
- sec24d.L (SEC24 homolog D, COPII coat complex component L homeolog)
- sec24d.S (SEC24 homolog D, COPII coat complex component S homeolog)
- sf3b2.L (splicing factor 3b subunit 2 L homeolog)
- sf3b2.S (splicing factor 3b subunit 2 S homeolog)
- sf3b4.L (splicing factor 3b subunit 4 L homeolog)
- sf3b4.S (splicing factor 3b subunit 4 S homeolog)
- smad2.L (SMAD family member 2 L homeolog)
- smad2.S (SMAD family member 2 S homeolog)
- smad3.L (SMAD family member 3 L homeolog)
- smad3.S (SMAD family member 3 S homeolog)
- smad6.2.L (SMAD family member 6, gene 2 L homeolog)
- smad6.L (SMAD family member 6 L homeolog)
- smad6.S (SMAD family member 6 S homeolog)
- specc1l.L (sperm antigen with calponin homology and coiled-coil domains 1-like L homeolog)
- specc1l.S (sperm antigen with calponin homology and coiled-coil domains 1-like S homeolog)
- tcf12.L (transcription factor 12 (HTF4, helix-loop-helix transcription factors 4) L homeolog)
- tcf12.S (transcription factor 12 (HTF4, helix-loop-helix transcription factors 4) S homeolog)
- tcof1.S (Treacher Collins-Franceschetti syndrome 1 S homeolog)
- tgfb2.L (transforming growth factor beta 2 L homeolog)
- tgfb2.S (transforming growth factor beta 2 S homeolog)
- tgfbr1.L (transforming growth factor beta receptor I L homeolog)
- tgfbr1.S (transforming growth factor beta receptor I S homeolog)
- tgfbr2.L (transforming growth factor beta receptor 2 L homeolog)
- tgfbr2.S (transforming growth factor beta receptor 2 S homeolog)
- tsr2.L (TSR2, 20S rRNA accumulation, homolog L homeolog)
- tsr2.S (TSR2, 20S rRNA accumulation, homolog S homeolog)
- twist1.L (twist family bHLH transcription factor 1 L homeolog)
- twist1.S (twist family bHLH transcription factor 1 S homeolog)
- wdr35.S (WD repeat domain 35 S homeolog)
- zswim6.L (zinc finger SWIM-type containing 6 L homeolog)
- zswim6.S (zinc finger SWIM-type containing 6 S homeolog)

Identifier: DOID:2340
Synonyms: acrocephaly; Brachycephaly; craniostenoses; Craniostenosis; craniosynostoses; Craniosynostosis, nonsyndromic unicoronal
Parent terms: is a synostosis; is a Craniofacial Abnormalities
Child terms with annotated genes: Loeys-Dietz syndrome (10); cranioectodermal dysplasia (6); Beare-Stevenson cutis gyrata syndrome (2); Cole-Carpenter syndrome (4); 3MC syndrome 1 (2); Muenke syndrome (2); craniosynostosis 7 (3); craniosynostosis 2 (2); craniosynostosis 1 (2); craniosynostosis 3 (2); craniosynostosis 4 (2); brachycephaly, trichomegaly, and developmental delay (2); craniosynostosis-scoliosis syndrome (2); frontonasal dysplasia 2 (2); Antley-Bixler syndrome (4); Jackson-Weiss syndrome (4); acrocephalosyndactylia (11); Crouzon syndrome (28)
